microRNA set: Ilf3
Species: Mus musculus
Database: miEAA, miRTarBase mature

microRNAs (8):
- mmu-miR-133a-5p
- mmu-miR-1896
- mmu-miR-1931
- mmu-miR-19a-3p
- mmu-miR-19b-3p
- mmu-miR-216b-5p
- mmu-miR-466q
- mmu-miR-679-3p
